Gene list: Top 500 up genes for SARS-CoV-2 infection in Rhesus macaques at Group 3 dose in PBMCs at 10 DPI from GSE156701
Species: Homo sapiens
Database: Enrichr library COVID-19 Related Gene Sets 2021
Study: GSE156701
Set type: gene sets from coronavirus studies: infection signatures, host interactors and screen hits
Resource: https://maayanlab.cloud/covid19/

Genes (463):
FTSJ1, EPX, IMMP1L, GZMB, SPAG7, MCM2, RPL7, HIPK1, FKBP11, GPX4, LEO1, NUSAP1, BATF, PLEKHF1, DTL, CCDC102A, DPEP1, PFDN5, TYMS, POLR2H, ZAP70, TNS1, RPL41, TOMM40, EBNA1BP2,
TIMM10, ATG4A, RANBP10, TRIM58, POC1A, PRF1, POLR2K, CKAP2, TMCC2, HAT1, PSMA6, SIVA1, CXCL10, ATAD2, MRPL15, SLC2A1, NUDT4, LIME1, SKA2, TIMP3, CPA3, DRAP1, CDKN1C, ZNF668, GMPR,
DPY30, PGA4, SLC2A8, MPST, ZER1, KIFC1, SNRNP25, PHLPP2, PLVAP, ALOX12, COPS4, PRTN3, CD3D, FBXL14, RAD51AP1, CALCOCO1, NKG7, TRAK2, CX3CR1, TMEM14A, SAMM50, ETFB, KDELR3, MRPS15, UQCRH,
SDF2L1, TMEM208, LAG3, COX7B, DHCR7, FLYWCH2, MRPS22, CENPA, TFRC, PRG2, MRPL11, FXN, TXNDC17, STARD3NL, CCND2, PEX19, CMPK2, CRISP3, IDI1, PRDX2, PBDC1, COX6C, SLC25A10, POLR1D, TIFAB,
GFI1, SNRPE, FSIP1, ANKRD6, TNNI3, ASCC2, CCS, CDKN2C, TNFRSF17, CRELD2, CYB561D2, RAB3IL1, CHPF, PLEKHH3, TUBB2B, GMDS, EIF2B3, NDUFS3, PPP1R1B, TRAPPC6A, MIMS2, FBXO6, UQCRQ, CISD1, TUBB2A,
MRPL18, PHPT1, FCER1A, RPS27A, RPS29, PTPN7, EMC9, PSMA2, MRPL35, CDK1, DEFA1, TIMM8A, LGALS12, VWA1, RPL11, PSMB6, TRIP13, UBFD1, PPP1R14B, GLO1, BPGM, VMA22, MRPS14, SH2D1A, E2F2,
ZNF22, FPGS, LSM3, CD8B, DEFA3, DNAJC8, HBM, ST6GALNAC4, XK, GLRX5, GZMA, SLC25A42, ARL6IP4, HSPE1, KLRC1, TMSB15B, SNRPG, TM7SF2, DRD5, GYPC, FDPS, GNLY, DIAPH3, COX6A1, SLC39A14,
HAUS1, SLC29A1, PSMD9, PTGIR, KANK2, NUDT1, CCR5, NTPCR, RPS7, HDAC11, ERMAP, TIMM13, SPTA1, PTPMT1, LSM6, RAD9A, COXFA4, SLC16A1, MCM5, SPC25, RAB44, NDUFA13, CYSLTR2, RPL34, KIF22,
TMEM14B, FABP5, RUNDC3A, SESN3, BLVRB, TNFRSF18, PRSS57, COMMD1, G6PC3, AMZ1, TK1, NFIA, NDUFA3, ENY2, BNIP3L, EXOSC7, SPRY2, APTX, KIAA1614, DUSP8, NDUFAB1, ARV1, RPS3A, NDUFAF5, PHF5A,
CD3G, TFR2, HJURP, RPL27A, PSMA4, VANGL1, ANXA1, PDF, PPP2R5B, LCK, BCL2L1, STRADB, NSMCE4A, MRPL39, OSTC, MOB2, PAQR9, SDHAF1, SLAMF7, ELANE, RPL5, PRG3, HINT1, PSMG4, DPCD,
CENPO, COMMD10, GFOD2, OSR2, PRR5L, OASL, TIMM10B, SLC25A38, AQP1, SNRPD2, FBXW2, HINT2, PIN1, MRPS28, SMIM5, IFIT1B, MALSU1, RPS23, EPDR1, DEFB1, HMBS, PITHD1, CLC, SLC4A1, UBE2C,
CCDC167, GTF3C6, RGS3, LTF, TTC39A, JOSD2, CTSG, NDUFB2, SYNM, GZMH, TIGIT, TMEM242, MYO6, MRPS21, SUB1, ZNF585A, ALS2, CMA1, CA2, REEP6, LGALS1, HDHD3, KLRD1, CENPM, SDC1,
MRPL17, S100A16, SNF8, MRPL27, CSF1, POLE2, IFI27, RPL9, ARL4A, RPS20, SFRP4, CKS1B, PSME2, RGL4, MS4A2, SLC25A39, CDC45, COMTD1, MT1E, MAD2L2, CDC20, RPL23, MED11, TXNDC9, ICAM4,
MPC2, CHCHD3, THOC6, MRPL14, SOX6, DPP3, UROD, TAL1, CTSW, PPIA, CCNB2, MRPL32, MCM6, ANKRD39, CHAF1A, GUK1, PMAIP1, ALOX15, PBX1, NUF2, KIF2C, CISD3, S1PR5, COA1, MS4A7,
NME1, FFAR3, IQCC, COQ7, PSMB10, RXRG, SARS2, MRPL46, HDDC2, MCM10, UCP2, PSMA3, ACAT2, PC, MRPL22, GZMK, CENPW, GINS2, SUCNR1, GFRA2, POC1B, GFER, ERH, EPB41, CKS2,
RPS17, ISCA1, HMMR, SASS6, NDUFB8, TPX2, LSM7, SLC43A1, EXO1, ANLN, WDR18, MAGEH1, COX14, SDC3, DNAJC25, SSBP3, ID2, XPO7, MTX2, TSSK3, ACSL3, ECT2, PRSS8, RPS15A, ZNF223,
PCDH1, E2F8, FAM216A, RPA3, GZMM, FGFBP2, MPI, MRPS33, ETFA, TOMM40L, ZNF485, RGCC, PSMF1, PHB2, MDH1, P2RY6, BABAM1, CD52, ADRA1D, PTS, TMEM63C, CCDC124, KLRC3, HYAL3, TMOD1,
IL15RA, RPS27L, DBI, BOLA1, PHB1, BACE2, NGDN, NOSTRIN, UROS, ISG20, GIMAP7, P2RY14, GNGT2, FKBP8, CDC34, PHF13, MRPL40, PLA1A, IFRD2, SOD1, FHDC1, PTTG1, PDIA4, GDE1, FECH,
SLC6A9, COX11, MRPL47, RTP4, RUVBL2, CDCA3, TIMM21, FBXO7, RWDD3, ADA, MRPS11, EPB42, SNCA
